Disease: permanent neonatal diabetes mellitus
Species: Drosophila melanogaster
Database: Alliance of Genome Resources disease annotations
Description: A neonatal diabetes that has material basis in homozygous mutation in the glucokinase gene (GCK), heterozygous mutation in the KCNJ11 and INS genes, or by heterozygous or homozygous mutation in the ABCC8 gene.
Identifier: DOID:0060639
Synonyms: PDMI; permanent diabetes mellitus, of infancy; permanent neonatal diabetes mellitus (PNDM); PNDM
Parent terms: is a autosomal dominant disease; is a autosomal recessive disease; is a neonatal diabetes mellitus
Evidence codes: IEA electronic annotation

Associated genes (7):
- Fer1 (48 related 1): implicated via orthology, IEA based on PTF1A (Hsa)
- Hex-A (Hexokinase A): implicated via orthology, IEA based on GCK (Hsa)
- Hex-C (Hexokinase C): implicated via orthology, IEA based on GCK (Hsa)
- Hex-t1 (Hexokinase testis 1): implicated via orthology, IEA based on GCK (Hsa)
- Hex-t2 (Hexokinase testis 2): implicated via orthology, IEA based on GCK (Hsa)
- Irk1 (Inwardly rectifying potassium channel 1): implicated via orthology, IEA based on KCNJ11 (Hsa), Kcnj11 (Mmu)
- Sur (Sulfonylurea receptor): implicated via orthology, IEA based on ABCC8 (Hsa)
